Organism: Homo sapiens
Source: Enrichr library PhenGenI Association 2021
Set type: genes mapped to variants associated with a trait
Resource: https://www.ncbi.nlm.nih.gov/gap/phegeni

Genes (45):
WDR36, MIR7977, COTL1, KIF17, RBBP4P4, STAT6, P2RX6, SLC25A24, ANKRD27, CCDC81, CEP295NL, MARK2P15, RRP1B, MEAK7, NOVA1, MIR211, HMGN2P8, IFFO2, PLPP3, CAPN5, SESN3, HSF2BP, XKR6, TSLP, CALM2P1,
NEBL, SNTB1, SHROOM3, DSG1, MIR4675, CASC17, KLF13, RPL35AP15, ERICH5, GAPDHP15, VAV3-AS1, MIR4307, RPS17P2, DCC, EMSY, EI24P1, CAPN14, LRRC32, TIMP2, FGFR3P2

Set: Eosinophilic Esophagitis
